# craniofacial dysmorphism, skeletal anomalies, and impaired intellectual development 1

Organism: Homo sapiens
Source: GenCC gene-disease validity submissions

Genes (1):
- TMCO1 (transmembrane and coiled-coil domains 1): strong (autosomal recessive, Labcorp Genetics (formerly Invitae)) PMID:20018682 PMID:23320496; strong (autosomal recessive, PanelApp Australia) PMID:17351359 PMID:20018682; definitive (autosomal recessive, G2P) PMID:20018682 PMID:23320496

Identifier: MONDO:0800436
